Spinal nucleus of the trigeminal, oral part, ventrolateral part
Mus musculus (genes given as human orthologs), Harmonizome dataset Allen Brain Atlas Adult Mouse Brain Tissue Gene Expression Profiles

Set type: tissue
Association: gene-tissue associations by differential expression of gene across tissues
Measurement: gene expression by in situ hybridization

High expression (925):
LMNTD2, RRP36, GALK2, CFAP53, SYT3, MRPL16, GLRX, PGLS, GJB5, HDX, KCNQ4, PIGH, TAF6L, BACE1, SPICE1, BEST2, BRICD5, TLX1, ANKH, SUN5, ASCL2, TGFBRAP1, TRAPPC3, TLR7, TMEM216,
ULK1, G6PC2, OSBPL6, HERC2, PRCP, PCDHGB5, AP1M1, CEP290, TANGO2, EP400, ZNF212, GARIN2, MSANTD1, PTCD3, FBLN7, POC5, SI, MYDGF, ZSWIM8, C19orf25, SPRTN, AOC2, CSAD, JMY, RUVBL1,
TSC22D2, NR1I3, GEN1, FRAT2, EIF1AD, TERF2IP, EEFSEC, C2CD3, CRACR2B, ARMC6, ADCY4, PI4K2A, RFTN2, SKA2, DHX38, PRPF6, NUP54, ZMYM1, COQ6, HSCB, HMGXB4, CYB5B, SRSF10, MTA3, SIGMAR1,
SKP1, TMEM238, ELP5, MTRES1, M6PR, TRADD, MTAP, APEX1, PTCD2, RABGEF1, HNRNPH2, HAPLN1, PSMG1, PLCD4, EAF1, UBE2C, MYH4, HABP4, SLC9A7, MRPS12, ANKRD16, REEP4, EIF3A, LAMTOR4, MISP,
RNASE6, CST9L, WDR72, BCL7B, LSG1, NOM1, S100A3, LYSMD2, BLVRA, SPR, TNFRSF13B, SLC9A8, BFAR, SACK1E, CPM, CGRRF1, EXO5, ZCWPW2, FLYWCH1, PPP2R5E, EMID1, FCHSD2, CDKN2AIP, ENTPD7, HCCS,
HSPB2, UGT2A3, ECSCR, LRIG2, NAALAD2, BCO1, KAZALD1, KIF5B, RHOBTB1, NIT1, CAMKMT, NHP2, IREB2, PEX14, HBP1, RTP1, ECI2, SPTA1, C6orf47, CTSB, SIGLEC1, C2CD2, COPS9, EVI2A, RIBC2,
SAMD4A, MMS22L, ELMOD3, RNF216, CCSER2, ACTB, GSC, BAZ2A, PRPS2, HAPSTR1, TSEN15, RNASEH2A, ASAH2, UBE2V1, ABTB1, RNF157, ZZZ3, CHAT, XPO4, PGS1, THBS2, ZNF654, CLEC11A, PUS7L, SLC9A1,
GEMIN7, ESYT1, UVRAG, VSNL1, PAQR9, URB1, FAF1, RNF208, SMS, LRP3, CDC42BPG, GLUD1, MAPK6, ANKRD13C, LMOD2, NCAPH2, NACC2, KCTD15, MRPL45, GBGT1, NCK1, F10, IVD, PTGER4, INTS2,
KRT26, RNF8, FERMT3, TBCB, ARIH2, SARM1, TMEM245, MGAT3, SVIP, PELI3, TTLL1, KHK, PHOSPHO1, FBXO40, AMOTL2, UTP6, RPS18, PDE6D, SCRT1, CTIF, NDUFV1, TSLIG3C, CGNL1, TMEM242, FCAMR,
FAHD1, COPA, RAB38, CCDC102A, TRPM2, GALR3, USP25, POLRMT, C2orf76, MRPL37, FBN2, DDA1, SLAIN1, PACRG, PRDX1, NFASC, ASB13, POLD3, HAUS3, MAFB, GATA3, CYB5R2, SURF2, BPIFC, GPT,
FBXL15, CBX4, APOBEC3B, COASY, TSGA10IP, EML4, CITED2, SEPTIN14, ERI2, TRIM71, ZC3H12C, LRP12, CFAP96, MEI1, ZNF646, BACC1, LMTK1, MUM1, GPANK1, UFM1, PLS1, TNK2, SSTR3, CITED1, CLMB,
ITGB1BP2, DOK7, ASPNAT, RPS6KB1, PFN3, SAXO6, ADAMTSL3, ABCC10, TTI2, ORC5, ADPRHL1, ZBTB22, TRIM68, SSTR5, MTREX, SDF2, KCNA1, PTHLH, SHARPIN, ESPL1, TRIM2, PSTK, HAPLN4, GPHN, IFT88,
ATOH8, GSR, NUTF2, GGH, PIGZ, C1orf216, TSPAN32, IQCF5, PPP2R2B, HGSNAT, INA, TNS4, GPR39, CCDC85B, ZC3HC1, PDGFD, SNRNP25, MUCL3, SLC38A9, RNASE11, NEK4, HIP1, MPND, GPR18, RPP14,
BRCC3, CWF19L2, MEGF11, CPEB1, RHBDD3, TICRR, TMEM71, LIN28A, CTNNAL1, DNLZ, GHITM, PFN2, THOC1, SPIRE2, FN1, HMOX2, ATP6V1B1, CCDC77, NDUFB3, FGFR4, DTNB, PGLYRP2, NHERF2, MAP7D2, CAPZB,
TOR1B, HIGD1B, MRTO4, NUAK1, TMEM132C, LGALS8, MCEE, LDLRAP1, SSRP1, MRPL20, EIF2B4, GPX4, GLUL, ZZEF1, CHPF2, ZBBX, LGI2, ZFP42, TNMD, FAM174C, UBE2F, LITAF, NUP85, SELENOT, PRRT3,
FIRRM, DNAJC18, LHX4, B3GALT5, ASXL2, ZNF24, DPF2, MIA2, MBD1, MAPKAPK5, C1orf159, RANBP3, GADD45B, TMEM213, ODAD3, KLF8, ANTXR2, EZH1, AP4E1, SLC25A33, ACBD6, GTPBP3, STOML2, TIFAB, BNIP3,
RTKN, GIMAP1-GIMAP5, NOP10, LRRC25, CENPU, APOC2, TRNAU1AP, TEFM, DGCR2, PLPP4, CNTNAP1, DPAGT1, DMAP1, MTHFD1L, SLCO4A1, TPRA1, CSRNP1, RARRES1, PHOX2B, MEFV, ARPC5L, UBE4B, LRP2BP, SOX9, CHAC2,
GUCA1B, RAB10, FSTL1, NUDT11, CARD9, FBXO16, CCT8L2, KMT2B, EPS8L1, P2RX6, MRPL39, RARS1, FKBP14, B4GALT2, PRMT9, CLIC5, DNAJC21, LCK, PLD1, MED4, TMEM50B, ZNF511, UEVLD, CLTA, ITGA3,
RBM12, PARVA, CSNK2B, WNT11, GPN1, NCOA7, DAD1, SPAG1, KIF3A, DFFA, TFDP2, NAA10, APOOL, ZNF764, PAX8, P2RY2, PPFIA1, MYPN, GLP2R, FAM120B, DDIT4, TAPBP, PAQR5, AARS1, USP51,
GPR84, SMYD4, PACSIN3, GFI1, CD302, PFDN1, B4GALNT3, RTN2, TAL2, CTR9, SLC45A4, STX8, EFCAB6, ANKIB1, ATG2A, DMRT3, ARHGEF6, SMCR8, PEX5L, IDUA, CAB39, CCT6B, EIF1AY, TULP1, UCKL1,
FAM199X, NAT9, LMAN2, SLC25A12, ITFG1, MRPL27, TIMM8B, AMDHD2, EIF4E, UPK1A, BCL2L15, QDPR, AHCYL1, SERPINB1, OSCP1, SYNCRIP, PMS2, IL17RC, COX11, KANK4, SLC38A2, CALHM4, PWWP3B, LIFR, CLASP2,
KCNIP1, MYADML2, DHX57, EPC2, TRIM33, YAE1, WDTC1, CDKAL1, NARS1, CAPN2, ZFAND5, ORAI3, SNRNP48, MIS18BP1, ATP5MF, CLEC4A, SLC19A2, MPPE1, THG1L, MED23, TWSG1, MPC1, FCER1A, TMEM248, OTUD4,
MYBBP1A, ZMAT1, SLC39A11, CBX3, GPR68, CSTPP1, CRYGB, TMEM160, DDX56, RTN4, TEX30, USP42, SEC14L4, ACSL6, CSNK1D, NDUFS6, PGAP6, FNTA, CDC25A, VPS16, HARS1, OTOP2, JAK1, UBIAD1, C1orf35,
PPL, RRN3, TLCD3B, RNASEH2B, POM121L2, ANKRD26, TRABD, ZNG1A, HSPB8, ABCA5, TOMM34, MRPL47, IGFBP7, RBAK, DRC4, AGPAT5, ATP5MG, TNFRSF21, ARL16, GNG3, FAM241B, NFS1, SLC45A3, TMEM101, DLAT,
TMCC3, ARL1, GMDS, ECSIT, NAP1L2, LAPTM5, NCAPD2, APOA4, TMEM234, TMEM202, CEACAM1, EDF1, MUC5B, SERPINE1, ARB2A, CD55, C5, DHRS11, KCTD10, CIP2A, ARFGEF1, CPVL, PRUNE2, MYCL, URGCP,
GPCPD1, UFD1, CMC1, CXCR6, INTS1, NUP42, FBXL4, TRAF3IP3, SEMA3D, DEPDC1, ZBTB11, C3orf62, BCAT1, ENTPD3, ACTR10, NSUN2, C6orf141, HIF1AN, IL4R, GNPDA1, S1PR2, PAQR4, DQX1, DNAJA4, PPP1R14B,
THNSL1, TRMT10B, FBXO2, SF3B4, TSPO2, PALS1, MATCAP2, ZFYVE9, BRS3, CACYBP, MS4A6A, COPE, NOP53, TCIM, XAF1, ACTBL2, YIF1A, TFAP2A, ARSI, KCNC3, FANCE, ATXN7L3, INTS6L, ELOVL3, PICALM,
PPA1, COLEC10, ITGB3BP, SPATA6, SARNP, SPRYD7, GAS2, DOK4, MFSD6, MYO1A, EHD1, TIMM50, NAA60, NKIRAS2, ERCC4, NEFH, SRPRA, SMC5, BARX1, ARMH4, FRRS1, GIMAP6, FEZ1, MED20, TTC33,
ERCC3, COQ10A, WNK1, DYNC1I1, CCR1, ATP6V0A1, CCDC146, PLGRKT, PRELID3A, MIEN1, CYBC1, MEF2B, FGF12, POLR1E, SSC4D, C5AR1, FAIM2, TSPAN17, AKT1, BSND, POLR2B, ATXN2, LYPD6B, GATM, MAIP1,
R3HDML, BRF2, ATP1A4, DHX16, ACO2, SART3, NOL8, SLC16A11, ARFGEF2, KIAA0513, F13B, PLAU, NOL12, NUDT21, LGALS1, TNFSF13B, STON2, TTC23, TLE5, CFAP119, UGP2, KCNJ10, ALS2, ABCF2, TSPYL4,
ARHGAP9, TIMM10B, CMAS, GUSB, APOBR, EMILIN1, MFSD8, TNFRSF1A, RABL2A, CPA6, DHCR7, NECTIN4, CFAP263, ZNF454, PTTG1, ZNF438, SLC25A34, GBX2, LOC100652824, CST8, TEKT5, ZPBP, ACTC1, CLGN, PC,
AR, CNTNAP2, PRPF8, F9, SLC60A2, CCDC182, CMTM7, WDFY3, THEM6, NCBP1, TM4SF4, EVPL, TAF3, GNPAT, UAP1, APOL2, C5orf47, SIRT2, MMACHC, TMEM255B, SDR9C7, CDKN2D, HEMK2, SNPH, ARHGAP22,
LINGO4, E2F2, WDR59, SCP2, ATXN1, RTP4, DEPP1, EMC7, SERPINA6, SOWAHD, ANGEL1, GTF2B, FNBP4, CCR7, MRPL46, MAP3K9, CCL19, VTA1, PLD2, ELAC2, BTRC, FLYWCH2, GSTM4, RAP1GDS1, PDHB,
GNAZ, CFL2, ITPR3, SLC19A1, OR1N2, SCN4B, PHLDA2, KPNA1, TRIAP1, SMIM3, CELSR2, PIP4K2A, INCA1, NANS, BAZ1B, BMP5, TRIM37, TUT1, CTSE, TREX2, VSIG10L, NOP14, ABCB9, EPS15L1, FAM120A,
ARID1A, SIRT4, SLC25A20, LIAS, CD274, MID1IP1, APLNR, IL18R1, IFNGR2, PCYT1B, ZNF691, AP5S1, MCM5, KIAA0930, ISG15, DNMBP, LAP3, CARD19, EIF5A2, RSAD1, MARCHF2, DET1, SLITRK5, TRMT5, CALCB,
NUDT4, MRPS2, PHKG1, DDX49, SCN1A, GP1BA, ADAM33, GPAA1, MARCHF9, DRC3, SCYL1, ATP11C, MMP9, AP5Z1, TCAIM, PSTPIP2, CDC42EP1, DUSP12, BNC2, SLC22A8, LRRC71, FUNDC1, OR7C2, DDX42, HINFP,
ADSS1, N4BP2, CYP4F8, DNAJC8, TMEM140, RPL18A, OR11A1, STAR, MAP7, DCAF10, PPM1A, TEAD2, UBLCP1, PLP1, VPS37C, AGTPBP1, AMER1, RGS19, PAN2, AKAP6, GBF1, CPSF3, TOM1L2, FGL2, STIP1

Low expression (660):
OPN3, CDC42EP4, TNFSF4, KHSRP, POU5F1, SLC1A7, CASP2, ALPK3, TLCD2, RFC5, ZNF790, MAPK4, CBY1, TMEM200A, RGL3, NAGS, SERPINB7, NADK, ADARB2, CBLL1, ADAM10, SSR4, CCDC97, PHYH, PTPRN2,
FERRY3, RGS8, ALG10, GNAI2, TMEM179B, SLC35F1, ZER1, GTF3A, SESTD1, KLRB1, FEM1B, TOLLIP, CCND1, BEX4, SDK2, FANCD2OS, TDP1, MBD4, SLC25A44, MYBPC3, HIPK1, SLC2A13, FADS2, ESYT2, AK7,
OPN4, TSSC4, PTPRU, BBS1, RD3, MMP16, AVL9, CARD6, NAGLU, TIPE1, VRTN, SUCLG2, RREB1, SYNPO, NOS3, IL17RA, ZFP36L2, FER, ARPC3, SFXN3, CYP17A1, FOXP4, LDHA, SPEF1, IFNE,
COL25A1, SRD5A2, C1orf146, CXADR, CIMIP2B, MTCH1, DAPP1, PHF2, ABCB4, BTG1, TGS1, SLC66A2, NPAS2, GLI1, BPIFB2, SRSF2, LTBR, CELSR1, SH3BGRL3, IL20RA, PPRC1, TAF1, BTBD7, TLN1, PCDHGA6,
PASK, PGRMC2, CBX7, PPIC, BUB3, OTOG, CRYM, GLDC, ENOPH1, KPRP, DUS4L, C4orf36, FLRT1, ALOX12, RHBDL1, TPD52, CEP95, HSPA12B, ABHD14A, FAM76A, PITPNM3, CAMKK2, VWA3A, RMDN3, CCNYL1,
CDH11, OR10A2, ANKS3, LINGO2, LRRC8D, HELZ, CPSF6, DNASE1, IGSF8, DMBT1, HOXB1, STX11, OR56A4, CPNE5, TMED9, CDH9, ACTN1, ZNF25, TSPOAP1, FAM181B, HDDC3, NHERF4, MAJIN, FXYD1, RSPH3,
PTK2B, MED16, ANKRD39, AMT, GUCY1B1, GALNT16, TMEM212, SIM1, CCDC71L, SAP30BP, DBT, NR2C2, STOML3, MC3R, REM1, E2F7, TBX3, SOX12, RPL30, CYP7B1, RNASE9, DRC1, CIMIP6, RAVER1, PSME3IP1,
SRP68, FBXL16, LURAP1, TBXT, EPS15, FAM117B, AUTS2, SHISA9, C12orf56, SNAI1, CUL4B, COL9A3, SAMD12, TRUB1, HGH1, FOSB, KRT17, OR5A1, CEBPE, ANG, FAM229B, CHMP2A, MTA1, ERCC1, C12orf57,
TMEM151A, SRSF9, GRIA1, PNKP, MCFD2, CUZD1, ZW10, ACKR2, NPRL3, PEA15, SERP2, RCOR2, SURF6, RAB1A, RBM15, CCDC134, DXO, ITCH, ID2, PTEN, ZNF780B, TRIOBP, NBEA, EPOR, MON1B,
FBXL7, SEMA6C, FXYD5, PHF13, SYN2, SPINT2, PDGFC, CFAP95, PPP1R10, RPL27A, ENC1, TMEM38A, ZNF428, KLHDC8B, TMEM109, SGSM2, C6orf15, SEC61B, USF3, ZHX3, TSPYL1, SMAP2, KAT8, MED13, TRMT9B,
TRMT1, PKN2, CXorf66, MBD6, FAM81B, CGREF1, STK32B, SYT9, PPIE, PMEPA1, DRD1, COPZ2, DUSP2, TNFSF8, CSTA, PRRC1, DNAL4, MARCHF10, TOX4, IP6K2, APOA5, MINDY1, OSGEP, FYB1, NOBOX,
NRARP, CWC22, FBXW4, LCN6, MYO1B, NELL2, KIF23, ZNF3, C2orf81, ARSJ, PXYLP1, SLC9A2, STX5, CHAC1, MAP3K2, CCDC178, NFE2L1, NIN, COPZ1, TNR, PDYN, MALL, XRN2, KAT14, SNAP29,
NLRP6, CHURC1, PROX1, RDH10, CAND2, MYO3B, RMDN1, TMEM95, USP28, PHF3, CLDN23, GRIK5, UGT2A2, AGO1, GABRD, CXCR4, TRIM24, VLDLR, SNX4, PCCA, DAO, ZBTB33, CASR, FAM91A1, RXRG,
GPR153, LRRN2, SCN2B, DCTN4, KCTD19, MDM4, PRLHR, TNFAIP2, MED17, NAGK, KRABD3, BRIP1, ADGRA1, DMRTA1, ZNF865, MEX3D, SYNGAP1, PHC1, RAB20, NEURL4, TMEM64, SMPD1, RBM7, CACNB3, LAMP3,
SLIT3, LRTM1, BNIP5, RAI14, GPR179, AMIGO2, SLC39A6, CACNA1D, PLCZ1, TMEM74, AK4, ARL6IP5, MRPL1, C10orf90, LRRC38, OR4M1, LIMD1, PBXIP1, MPV17, ESR2, MEA1, ADORA3, SH3RF1, ARK2C, POU5F2,
SLC35A1, IGSF21, LYG2, EGR3, STX12, ZNF462, DNAI3, IFT27, ITM2C, PPP1R2, HNF4G, KLK7, COL4A1, OCLN, ADGRF1, FXR1, H2BW2, FCGR2B, RPL31, PLEKHM3, CRMP1, PTPN1, RFX2, MOV10L1, SULF2,
ORC6, DZIP1L, NOL4L, RCN1, THEMIS, TET2, EDC4, PIK3C2G, C10orf53, TMEM201, FKRP, IGF1, C7, ARFGAP2, TNFAIP3, EEF1B2, EVX1, TFAP2D, FMNL3, GARIN5B, CEP89, LENG1, FAM217A, PCDHGA2, VPS33A,
ETV5, NDUFA7, ADAM30, CLPX, RAB3GAP2, STAU2, ZMYND8, C1QTNF4, AGR2, SHISA2, ALPK1, ZDHHC7, CELF5, CNTNAP3, KCNA4, GLB1, CAMSAP2, GRIK3, XKR5, PPP1R18, DCTN3, CLEC4G, ITGA1, ZSCAN26, CEBPD,
FAM227A, CUEDC1, NACC1, PRPH2, UBA2, FAM124B, COMMD2, SENP2, C5orf34, GAPT, CES4A, ZNF319, DBN1, MTFP1, FKBP5, BATF2, POLDIP3, SERGEF, RRP15, IGSF1, ACOX1, TSPAN31, DAND5, GSX1, KCNQ5,
NLN, SLC13A4, NNAT, LOC100129924, SLC25A23, PDPN, FBXO17, RRAS2, ASCL1, TREM1, LYRM4, PRMT2, CWH43, CRYBG1, MMP24, RNF215, NTN4, RAB11FIP3, GAS2L1, CDK5RAP1, WLS, AGAP2, PCDHA7, DCDC1, AFM,
LIN7C, HCAR1, CLRN1, LETM2, FANCL, LCA5, STAT4, FFAR3, VHL, PTPN4, WIPI2, HEY1, ADGB, C1QTNF6, KCNA6, INS, CADM2, RGL1, ANKS1B, CRX, CCER1, MORN1, ZDHHC22, FZD4, CELF4,
PEX26, SLCO2A1, TENT2, SFRP4, PRPF18, NT5DC3, RBBP4, AVPR1A, SRD5A1, ANKRD52, SMOX, ITPRIPL2, NFIX, ROS1, TOE1, UBALD2, TMEM229A, LRRC15, CABCOCO1, STK38, MAVS, ST6GALNAC3, DRAP1, PRDM5, CFAP251,
SAYSD1, ADAMTS9, AP1G1, MAP3K5, PLA2G4F, TAF6, FRY, BCAR3, BRINP2, PI4KA, LAX1, HNRNPC, CPNE7, SRSF3, STK26, EBI3, OSBP, DNAAF19, GPR176, PITX3, CACNA2D1, JPH4, RPL19, POLB, WFDC1,
CCDC180, CNPY3, MSI1, GTF3C4, CDIPT, KREMEN1, CHCHD3, ENGASE, CA12, ALDH1A3, ZDHHC23, PEX2, RNF151, BSX, PEX7, MFSD11, FAM221A, PPP1R14C, CLP1, HYAL4, CFAP91, LRRC41, CFAP141, PLEKHM1, MZT1,
FLII, RBM34, TBC1D8, LCN12, AGAP1, FABP1, LRR1, CASD1, CCDC138, ILK, KCNA10, ST6GALNAC2, DCC, RNPEP, CHML, C19orf38, TMUB2, LGALSL, CPXM2, UAP1L1, YTHDF3, UXT, POPDC2, H3C8, BRINP3,
UBE2Z, AATF, SYDE2, ERO1B, ESF1, ADH5, SP4, TAB1, TSPAN11, ZNF665, SHC2, LAMB1, EFCC1, PPP1R11, GADD45G, CCDC90B, LIN9, RANBP1, GRM1, FOS, LOC100506944, SELENOV, ANKRD28, PCP2, TNFSF15,
GLRA2, ZNF76, RNF10, IYD, TRIM21, PLK2, PTPRO, TMEM138, ADCY6, NET1
